receptor localization to non-motile cilium (GO:0097500)
Homo sapiens, miEAA, GO Annotations indirect mature

microRNAs (43):
hsa-miR-106b-5p, hsa-miR-1206, hsa-miR-1266-3p, hsa-miR-1277-5p, hsa-miR-132-3p, hsa-miR-3149, hsa-miR-4502, hsa-miR-5000-5p, hsa-miR-548a-5p, hsa-miR-548ab, hsa-miR-548ad-5p, hsa-miR-548ae-5p, hsa-miR-548ak, hsa-miR-548am-5p, hsa-miR-548ao-5p, hsa-miR-548ap-5p, hsa-miR-548aq-5p, hsa-miR-548ar-5p, hsa-miR-548as-5p, hsa-miR-548au-5p, hsa-miR-548av-5p, hsa-miR-548ax, hsa-miR-548ay-5p, hsa-miR-548b-5p, hsa-miR-548bb-5p,
hsa-miR-548c-5p, hsa-miR-548d-5p, hsa-miR-548h-5p, hsa-miR-548i, hsa-miR-548j-5p, hsa-miR-548k, hsa-miR-548o-5p, hsa-miR-548w, hsa-miR-548y, hsa-miR-5585-5p, hsa-miR-559, hsa-miR-568, hsa-miR-5692a, hsa-miR-6516-3p, hsa-miR-7849-3p, hsa-miR-8054, hsa-miR-8068, hsa-miR-944
